# uc.38 (long independently transcribed non-coding RNA 3169)

Organism: Homo sapiens
Source: LncTarD

Negatively regulated targets (1):
- PBX1 (PBX homeobox 1): Breast cancer, protein stability, apoptosis process(+); PMID 29312798
